Organism: Gallus gallus
Source: Gene Ontology annotations
Aspect: biological process
Evidence codes: IBA biological aspect of ancestor; IEA electronic annotation

Genes annotated directly (1):
- NINJ1 (ninjurin 1): involved in, IBA; IEA

Further genes annotated to more specific terms (1):
LOC101748084

GO term: cytolysis
The rupture of cell membranes and the loss of cytoplasm.
Identifier: GO:0019835
Parent terms: is a cellular process
Child terms with annotated genes: cytolysis in another organism (1)
